ZNF597 (Homo sapiens): relations recorded in MSigDB transcription factor motif sets

ZNF597 has its expression controlled by LEF1; NR2F2; PPARA.